# laminin-411 trimer

Organism: Bos taurus
Source: Gene Ontology annotations
Aspect: cellular component
Evidence codes: IEA electronic annotation

A laminin complex composed of alpha4, beta1 and gamma1 polypeptide chains.

Genes annotated directly (2):
- LAMB1 (laminin subunit beta 1): part of, IEA
- LAMA4 (laminin subunit alpha 4): part of, IEA

Identifier: GO:0043257
Synonyms: laminin-411 complex; laminin-8 complex
Parent terms: is a laminin trimer
